Organism: Homo sapiens
Source: Enrichr library Elsevier Pathway Collection
Set type: genes taking part in a curated pathway
Resource: http://www.transgene.ru/disease-pathways/

Genes (32):
BMP15, IGF1, MAP2K1, FST, FOS, AMH, BAD, IRS1, SRF, MAP2K2, ITPR1, BRAF, JUN, GNAS, GSK3B, GATA4, MAPKAPK2, AR, MAPK1, FSHR, IGF1R, CREB1, PDPK1, FOXO1, PDK2,
AKT1, PLCB1, GDF9, CDKN1B, MAPK3, RASGRF1, RAP1A

Set: Ovulation Block
